Set: Histiocytoma, Angiomatoid Fibrous
Species: Homo sapiens
Database: Harmonizome dataset DisGeNET Gene-Disease Associations
Link: https://www.disgenet.org/browser/0/1/0/C1266127
Set type: disease
Association: gene-disease associations curated from genetic association studies
Measurement: genetic association by data aggregation from genome-wide association and other genetic association studies

Genes (28):
- NTRK3 (neurotrophic receptor tyrosine kinase 3)
- ERG (ETS transcription factor ERG)
- FUS (FUS DNA/RNA binding protein)
- CREM (cAMP responsive element modulator)
- TFE3 (transcription factor binding to IGHM enhancer 3)
- TNFRSF8 (TNF receptor superfamily member 8)
- DES (desmin)
- ALK (ALK receptor tyrosine kinase)
- ETV6 (ETS variant transcription factor 6)
- CD99 (CD99 molecule (Xg blood group))
- ACVRL1 (activin A receptor like type 1)
- SOX9 (SRY-box transcription factor 9)
- STAT6 (signal transducer and activator of transcription 6)
- ATF1 (activating transcription factor 1)
- SLPI (secretory leukocyte peptidase inhibitor)
- IL6 (interleukin 6)
- TLE1 (TLE family member 1, transcriptional corepressor)
- EWSR1 (EWS RNA binding protein 1)
- ETFA (electron transfer flavoprotein subunit alpha)
- NAB2 (NGFI-A binding protein 2)
- MUC4 (mucin 4, cell surface associated)
- DDIT3 (DNA damage inducible transcript 3)
- GDNF (glial cell derived neurotrophic factor)
- MUC1 (mucin 1, cell surface associated)
- CREB1 (cAMP responsive element binding protein 1)
- MET (MET proto-oncogene, receptor tyrosine kinase)
- MITF (melanocyte inducing transcription factor)
- SMARCA1 (SNF2 related chromatin remodeling ATPase 1)
